Organism: Homo sapiens
Source: miEAA, GO Annotations indirect mature

microRNAs (30):
- hsa-miR-1277-5p
- hsa-miR-17-5p
- hsa-miR-190a-3p
- hsa-miR-218-1-3p
- hsa-miR-2276-5p
- hsa-miR-26a-2-3p
- hsa-miR-26a-5p
- hsa-miR-33a-5p
- hsa-miR-33b-5p
- hsa-miR-3680-3p
- hsa-miR-3692-5p
- hsa-miR-4326
- hsa-miR-4469
- hsa-miR-450b-5p
- hsa-miR-4635
- hsa-miR-4686
- hsa-miR-4691-5p
- hsa-miR-5011-5p
- hsa-miR-507
- hsa-miR-557
- hsa-miR-5585-3p
- hsa-miR-582-3p
- hsa-miR-6071
- hsa-miR-642a-5p
- hsa-miR-6507-5p
- hsa-miR-6749-3p
- hsa-miR-6792-3p
- hsa-miR-6882-3p
- hsa-miR-6892-3p
- hsa-miR-93-3p

microRNA set: response to platelet-derived growth factor (GO:0036119)
